Organism: Homo sapiens
Source: Harmonizome dataset DisGeNET Gene-Disease Associations
Set type: disease
Association: gene-disease associations curated from genetic association studies
Measurement: genetic association by data aggregation from genome-wide association and other genetic association studies

Genes (41):
ABL1, B2M, BCL2, BCR, CD19, CD24, CD34, CD38, CD9, CHP1, DDR1, DDX41, DLL1, ETV6, FGF2, HERPUD1, HLA-C, HLA-DPB1, HLA-DQA1, HLA-DQB1, HSPB1, HSPB2, HSPB3, IL10, KMT2A,
KNG1, KRT20, MME, MS4A1, NRSN1, PBX1, PSMB6, RUNX1, SNAP25, TCF3, TFRC, TLE1, TMED2, TPPP, VPREB1, YY1

Gene set: Common Acute Lymphoblastic Leukemia
Link: https://www.disgenet.org/browser/0/1/0/C0349637
